PRND
Homo sapiens, miEAA, miRTarBase mature

microRNAs (15):
- hsa-miR-877-5p
- hsa-miR-3187-5p
- hsa-miR-6860
- hsa-miR-6849-3p
- hsa-miR-5189-5p
- hsa-miR-6720-5p
- hsa-miR-7703
- hsa-miR-766-3p
- hsa-miR-1285-3p
- hsa-miR-196a-3p
- hsa-miR-4252
- hsa-miR-612
- hsa-miR-4793-3p
- hsa-miR-939-3p
- hsa-miR-6512-3p
